# transcription repressor complex

Organism: Macaca mulatta
Source: Gene Ontology annotations
Aspect: cellular component
Evidence codes: IBA biological aspect of ancestor; IEA electronic annotation; ISS sequence or structural similarity

A protein complex that possesses activity that prevents or downregulates transcription.

Genes annotated directly (2):
- TBL1Y (transducin beta like 1 Y-linked): part of, IBA; ISS
- INSM2 (INSM transcriptional repressor 2): part of, IBA

Genes annotated directly: part of, IEA (55):
- AR (androgen receptor)
- ARID4A (AT-rich interaction domain 4A)
- CBX5 (chromobox 5)
- CCND1 (cyclin D1)
- CDX2 (caudal type homeobox 2)
- CORO2A (coronin 2A)
- CTBP1 (C-terminal binding protein 1)
- CTBP2 (C-terminal binding protein 2)
- DDX20 (DEAD-box helicase 20)
- ELANE (elastase, neutrophil expressed)
- ETV3 (ETS variant transcription factor 3)
- GATA1 (GATA binding protein 1)
- GFI1 (growth factor independent 1 transcriptional repressor)
- GLI3 (GLI family zinc finger 3)
- GPS2 (G protein pathway suppressor 2)
- H1-0 (H1.0 linker histone)
- HDAC1 (histone deacetylase 1)
- HDAC2 (histone deacetylase 2)
- HDAC3 (histone deacetylase 3)
- HDGF (heparin binding growth factor)
- HEY2 (hes related family bHLH transcription factor with YRPW motif 2)
- HOXC9 (homeobox C9)
- IL37 (interleukin 37)
- JAZF1 (JAZF zinc finger 1)
- JUN (Jun proto-oncogene, AP-1 transcription factor subunit)
- JUND (JunD proto-oncogene, AP-1 transcription factor subunit)
- KDM1A (lysine demethylase 1A)
- LIN37 (lin-37 DREAM MuvB core complex component)
- LIN9 (lin-9 DREAM MuvB core complex component)
- MDM2 (MDM2 proto-oncogene)
- MDM4 (MDM4 regulator of p53)
- MEN1 (menin 1)
- MIER1 (MIER1 transcriptional regulator)
- NCOR1 (nuclear receptor corepressor 1)
- NCOR2 (nuclear receptor corepressor 2)
- NR0B2 (nuclear receptor subfamily 0 group B member 2)
- NR5A2 (nuclear receptor subfamily 5 group A member 2)
- PHF12 (PHD finger protein 12)
- RBBP8 (RB binding protein 8, endonuclease)
- RBPJ (recombination signal binding protein for immunoglobulin kappa J region)
- RCOR1 (REST corepressor 1)
- RCOR2 (REST corepressor 2)
- RCOR3 (REST corepressor 3)
- RELB (RELB proto-oncogene, NF-kB subunit)
- SDR16C5 (short chain dehydrogenase/reductase family 16C member 5)
- SMAD3 (SMAD family member 3)
- SP1 (Sp1 transcription factor)
- SP3 (Sp3 transcription factor)
- SPEN (spen family transcriptional repressor)
- TBL1XR1 (TBL1X/Y related 1)
- TFAP4 (transcription factor AP-4)
- TP53 (tumor protein p53)
- ZBTB16 (zinc finger and BTB domain containing 16)
- ZFPM1 (zinc finger protein, FOG family member 1)
- ZNF350 (zinc finger protein 350)

Genes annotated directly: part of, IBA; IEA (6):
TBL1X, GMNN, DEPDC1, REST, PRDM10, INSM1

Further genes annotated to more specific terms (17):
BIN1 CRY2 CTNNB1 DR1 DRAP1 E2F6 FOXO3 LIN52 LIN54 MAX MNT MXD1 MXI1 MYC PASD1 TBX15 TFDP1

Identifier: GO:0017053
Synonyms: transcription factor inhibitor complex; transcriptional repressor complex
Parent terms: is a transcription regulator complex
Child terms with annotated genes: RNA polymerase II transcription repressor complex (17); Cry-Per complex (2)
